# nicardipine

Organism: Homo sapiens
Source: DrugCentral

Targets (10):
- ABCB1 (ATP binding cassette subfamily B member 1): pIC50 5.32; transporter
- ABCG2 (ATP binding cassette subfamily G member 2 (JR blood group)): pIC50 4.78; transporter
- ADORA3 (adenosine A3 receptor): pKi 5.49; gpcr
- CACNA1C (calcium voltage-gated channel subunit alpha1 C): blocker; mechanism of action; ion channel
- CACNA1D (calcium voltage-gated channel subunit alpha1 D): blocker; mechanism of action; ion channel
- CACNA1H (calcium voltage-gated channel subunit alpha1 H): pKi 5.553; ion channel
- CYP2C9 (cytochrome P450 family 2 subfamily C member 9): pIC50 6.553; enzyme
- CYP3A4 (cytochrome P450 family 3 subfamily A member 4): pIC50 6.377; enzyme
- MDH1 (malate dehydrogenase 1): pIC50 4.3; enzyme
- NR1I2 (nuclear receptor subfamily 1 group I member 2): nuclear hormone receptor
